Organism: Saccharomyces cerevisiae S288C
Source: Gene Ontology annotations
Aspect: biological process
Evidence codes: IDA direct assay; IMP mutant phenotype

Genes annotated directly (5):
- BMS1 (GTPase BMS1): involved in, IDA PMID:25064857
- SPT4 (transcription elongation factor SPT4): involved in, IMP PMID:21949810
- SPT5 (transcription elongation factor SPT5): involved in, IMP PMID:21949810
- RCL1 (rRNA-processing endoribonuclease): involved in, IDA PMID:25064857
- RSP5 (NEDD4 family E3 ubiquitin-protein ligase): involved in, IMP PMID:14608372

Complexes and other annotated entities (1):
- RCL1-BMS1 40S ribosomal subunit maturation complex: involved in, IDA PMID:25064857

Further genes annotated to more specific terms (3):
- RIO1 (protein kinase RIO1)
- NAN1 (Nan1p)
- CCM1 (Ccm1p)

GO term: regulation of rRNA processing
Any process that modulates the frequency, rate or extent of rRNA processing.
Identifier: GO:2000232
Parent terms: is a regulation of gene expression; is a regulation of RNA metabolic process
Regulates: regulates rRNA processing
Child terms with annotated genes: positive regulation of rRNA processing (3)
